Gene set: PMC5895844-41514 2018 23 MOESM4 ESM.xlsx-identification Of SASP factors-SIPS Vs Q Up And SASP Factors
Species: Homo sapiens
Database: Enrichr library Rummagene signatures
Study: PMC5895844
Set type: gene sets mined from supplementary tables of open-access papers
Resource: https://rummagene.com/

Labelled up (34):
CCL2, CCL26, CCL5, CTSB, CXCL1, CXCL2, CXCL3, CXCL5, CXCL6, ICAM1, IGFBP2, IGFBP4, IGFBP6, IL11, IL6R, IL6ST, INHBA, KITLG, LEP, LIF, MMP1, MMP10, MMP12, MMP14, MMP3,
PLAT, PLAU, PLAUR, SERPINB2, TIMP1, TNFRSF10A, TNFRSF10B, TNFRSF10C, TNFRSF10D
